Organism: Homo sapiens
Source: DSigDB
Evidence: ChEMBL activity

Targets (1):
- BACE1 (beta-secretase 1)

Compound: (2S)-2'-methoxykurarinone
